TG(18:0/18:3(6Z,9Z,12Z)/18:3(6Z,9Z,12Z))
Homo sapiens, Harmonizome dataset HMDB Metabolites of Enzymes

Link: http://www.hmdb.ca/metabolites/HMDB45113
Set type: metabolite
Association: protein-metabolite associations by manual literature curation
Measurement: association by literature curation

Genes (34):
LIPC, PNPLA3, PNLIPRP2, CEL, PLB1, LIPE, APOA1, DGAT2, CPT2, SLC27A1, CPT1A, MOGAT3, CETP, CPT1B, PNPLA4, APOB, PNLIPRP1, LIPA, MOGAT2, LPL, PNLIP, APOA4, APOC3, CD36, CES1,
P4HB, APOE, MGLL, APOA5, MTTP, MOGAT1, DGAT1, LIPF, LIPG
